# CYB5R1

Organism: Homo sapiens
Source: Enrichr library BioPlex 2017
Set type: proteins that physically interact with the named protein or belong to its complex
Resource: http://bioplex.hms.harvard.edu/

Genes (10):
MCOLN3, NAAA, SLC7A1, CDC50A, PCDHGA5, IL20RA, HEPACAM2, ZNRF4, MFSD8, KCNA5
